Gene set: 16597596-TableS2-2
Species: Homo sapiens
Database: Harmonizome dataset GeneSigDB Published Gene Signatures
Study: PMID:16597596
Link: http://genesigdb.org/genesigdb/signaturedetail.jsp?signatureId=16597596-TableS2-2
Set type: PubMedID
Association: gene-PubMedID associations by PubMedID of publication reporting gene signature
Measurement: association by data aggregation

Genes (46):
ACTB, C1R, CFL1, CLIC2, CNPY3, COPE, CORO1A, COX7A2L, CYBA, DLEU1, EMP3, GCLC, HCLS1, HDGF, INPPL1, IQGAP1, ISCA1, KLHL21, LGALS1, MAMLD1, MAPK8IP1, MPL, MYD88, MYL4, NAPA,
NCF4, NCKAP1, OAZ1, OPTN, PFDN4, PFN1, PSMB10, PTK2B, PTPN4, PTPN6, RAC2, RACK1, S100A4, SELENBP1, SIAH2, ST7, STK17A, STX4, TAL1, TMSB10, TRIM58
